microRNA set: Dnhd1
Species: Mus musculus
Database: miEAA, miRTarBase mature

microRNAs (1):
- mmu-let-7b-5p
